Relations of Homo sapiens ARSG in curated interaction databases, through Pathway Commons

ARSG interacts with ADAMTS12 (BioGRID) [PMID 33961781]; ADGRE4P (BioGRID) [PMID 33961781]; APEX1 (BioGRID) [PMID 28986522]; B3GAT2 (BioGRID) [PMID 33961781]; BACE2 (IntAct/BioGRID) [PMID 28514442]; CANX (IntAct/BioGRID) [PMID 28514442, 33961781]; CGRRF1 (IntAct/BioGRID) [PMID 28514442, 33961781]; DIPK1A (BioGRID) [PMID 33961781]; DPH1 (IntAct/BioGRID) [PMID 28514442, 33961781]; DUS3L (BioGRID) [PMID 33961781]; EIF2AK3 (IntAct/BioGRID) [PMID 28514442]; FBXO21 (IntAct/BioGRID) [PMID 28514442, 33961781]; FBXO3 (BioGRID) [PMID 33961781]; GSK3A (IntAct/BioGRID) [PMID 28514442, 33961781]; HLA-G (BioGRID) [PMID 33961781]; IDE (IntAct/BioGRID) [PMID 28514442, 33961781]; IL5RA (BioGRID) [PMID 33961781]; LIPG (BioGRID) [PMID 33961781]; LYZL2 (IntAct/BioGRID) [PMID 28514442, 33961781]; MESD (IntAct/BioGRID) [PMID 28514442, 33961781]; MIA2 (IntAct/BioGRID) [PMID 28514442, 33961781]; PDGFRA (BioGRID) [PMID 33961781]; PSCA (BioGRID) [PMID 33961781]; PTPRK (IntAct/BioGRID) [PMID 26186194, 28514442, 33961781]; QRSL1 (IntAct/BioGRID) [PMID 28514442, 33961781].
ARSG interacts with SPCS1 (IntAct/BioGRID) [PMID 28514442]; SRPK2 (BioGRID) [PMID 26167880]; SUMF1 (IntAct/BioGRID) [PMID 28514442, 33961781]; TM2D3 (BioGRID) [PMID 33961781]; TMEM214 (IntAct/BioGRID) [PMID 28514442, 33961781]; TOP3B (BioGRID) [PMID 35748872]; TOR3A (IntAct/BioGRID) [PMID 28514442, 33961781]; TRGV3 (BioGRID) [PMID 33961781]; TUBA4A (IntAct/BioGRID) [PMID 28514442, 33961781]; TUBB8 (IntAct/BioGRID) [PMID 28514442, 33961781]; YDJC (IntAct/BioGRID) [PMID 28514442, 33961781].